microRNA set: nicotinamide-nucleotide adenylyltransferase activity (GO:0000309)
Species: Homo sapiens
Database: miEAA, GO Annotations indirect mature

microRNAs (100):
hsa-miR-377-5p hsa-miR-6514-3p hsa-miR-101-5p hsa-miR-124-3p hsa-miR-5089-3p hsa-miR-3915 hsa-miR-4722-3p hsa-miR-6835-5p hsa-miR-6079 hsa-miR-5697 hsa-miR-6814-5p hsa-miR-6506-5p hsa-miR-4664-5p hsa-miR-1227-3p hsa-miR-6803-5p hsa-miR-4279 hsa-miR-562 hsa-miR-3960 hsa-miR-6842-5p hsa-miR-7851-3p hsa-miR-150-5p hsa-miR-328-5p hsa-miR-6732-5p hsa-miR-6867-5p hsa-miR-6741-5p
hsa-miR-7109-5p hsa-miR-6751-5p hsa-miR-4665-5p hsa-miR-455-3p hsa-miR-6747-3p hsa-miR-5572 hsa-miR-8072 hsa-miR-6516-5p hsa-miR-1304-5p hsa-miR-6858-5p hsa-miR-592 hsa-miR-1247-3p hsa-miR-590-3p hsa-miR-6776-5p hsa-miR-4278 hsa-miR-4533 hsa-miR-3202 hsa-miR-6752-5p hsa-miR-4493 hsa-miR-6499-3p hsa-miR-615-5p hsa-miR-6852-5p hsa-miR-675-5p hsa-miR-6885-5p hsa-miR-6086
hsa-miR-7977 hsa-miR-6805-5p hsa-miR-1224-5p hsa-miR-4683 hsa-miR-6847-3p hsa-miR-214-5p hsa-miR-7155-5p hsa-miR-4715-3p hsa-miR-4697-3p hsa-miR-6887-5p hsa-miR-6794-5p hsa-miR-7110-5p hsa-miR-7704 hsa-miR-342-5p hsa-miR-122-5p hsa-miR-4716-3p hsa-miR-574-5p hsa-miR-6744-5p hsa-miR-4455 hsa-miR-4772-3p hsa-miR-6778-3p hsa-miR-6795-5p hsa-miR-658 hsa-miR-6740-5p hsa-miR-4260
hsa-miR-615-3p hsa-miR-6765-3p hsa-miR-383-3p hsa-miR-6716-5p hsa-miR-4689 hsa-miR-4735-5p hsa-miR-597-5p hsa-miR-619-5p hsa-miR-6727-3p hsa-miR-4466 hsa-miR-1976 hsa-miR-1255a hsa-miR-1275 hsa-miR-5089-5p hsa-miR-6717-5p hsa-miR-4328 hsa-miR-25-5p hsa-miR-450a-2-3p hsa-miR-7846-3p hsa-miR-4775 hsa-miR-6811-3p hsa-miR-223-3p hsa-miR-1255b-5p hsa-miR-8485 hsa-miR-9-5p
